Organism: Homo sapiens
Source: ChEA3, ARCHS4 co-expression library
Content: the 300 genes whose expression follows the factor's most closely across public RNA-seq samples

Co-expressed genes (300):
NACC1, LMNB2, TRIM28, VARS1, RCC2, KIFC1, EIF5A, CARM1, HNRNPAB, SSRP1, PODXL, PRRC2A, DAZAP1, ZSCAN10, U2AF2, SEPHS1, HNRNPL, PRMT1, LMNB1, ILF3, XAGE1A, EIF4G1, TRAF7, YBX1, ATAD3A,
INCENP, CAD, LIN28A, SNRPA, HNRNPUL1, RAVER1, GATAD2A, POLD1, TTLL12, CLDN6, TCF3, VRTN, FSCN1, PSMD3, FOSL1, LRRC59, PLCB3, DNMT3B, TKT, GANAB, HDGF, PPP1R14B, LRRK1, STIP1, HCFC1,
PES1, BAG6, HNRNPM, NOC2L, PKM, FOXM1, NCAPD2, KPNB1, GCN1, EEF2, CST2, PRPF19, AHCY, SERBP1, PYCR1, RPL8, XAGE1B, FBXL19, IGF2BP3, TUBB, HIRA, EIF3B, CHERP, BOP1, HMGA1P1,
LARP1, CDCA5, SLC29A1, TRIM71, CHAF1A, UBE2S, CST4, PKN1, TEAD2, NPM3, IGF2BP1, ERF, H2AX, EPHA2, NT5DC2, DDX54, SF3A2, POU5F1, CST1, TAF15, CYP2S1, PAICS, ACTN4, SZRD1, USP5,
SLC1A5, MYBL2, NELFB, PRKCSH, RCC1, FUS, RANGAP1, PHC1, MYBBP1A, EIF3C, WDR5, NCAPG2, ABL1, MCM5, HNRNPD, STRN4, TPX2, RECQL4, SMARCC1, CAVIN3, CIZ1, PA2G4, FKBP1A, MTA1, PABPC1,
EIF4H, PLK1, PPM1G, PGAM1, AKT1S1, IRAK1, IPO7, SAE1, CFL1, NCLN, SND1, PRR12, ERCC2, PKMYT1, PKN3, ALYREF, SCRIB, SPRY4, KHSRP, PDAP1, DHX37, C13orf42, JPT2, NECTIN2, IPO4,
HYOU1, IPO5, TEAD4, CDC25A, RAD23B, PSMD2, MCM3, SF3A1, CLUH, INTS1, TRAP1, MDC1, PBX2, EPHB4, GPC4, TENT5B, DCAF15, SH3GL1, RBPMS2, ZNF598, TACC3, KIF2C, ICMT, BSG, CCNA2,
MRPL12, SCAF1, GAPDH, KDM1A, SRRT, TAF6, LASP1, MFGE8, HHLA1, LONP1, RCOR2, CCT7, NONO, POM121, ATXN2L, DRAP1, MYEOV, FLII, MTA2, TCOF1, KLF16, ETV4, IMPDH2, CDC20, POLRMT,
NIBAN2, THOP1, NUP205, BCL2L12, FZD7, RAB1B, BCL9L, ARHGDIA, AP1S1, PHF19, NCOR2, PARP1, SMG5, SLC7A1, MCM4, SF3B2, DVL1, SMARCA4, SRSF1, HES3, CHD4, SF3B4, WDR1, SALL2, GPR176,
COL13A1, PFAS, CPSF1, E2F1, BAX, POLD2, SMARCD1, DBN1, SENP3, PHC1P1, PPP5C, UBA1, CDCA4, RRS1, PCDH1, CCAR2, PSME3, PRPF8, RAC3, RPL12, MLEC, HK1, IGF2BP2, YKT6, PLEK2,
HNRNPA1, SART1, ACLY, DDB1, PTPN23, PABPC4, CNOT3, HNRNPA3, CDT1, KHDRBS1, CALR, ENO1, CBX2, AARS1, HASPIN, FKBP4, MAZ, ARHGAP11A, PXN, BCAR1, LSR, HSP90AB1, EEF1A1, TK1, NT5E,
GTF2H4, RAB35, SLC4A2, PDCD11, SERPINH1, SLC39A1, NUP188, SPANXB1, MEN1, TPD52L2, HNRNPK, ANP32A, UBTF, BUB1B, ZNF787, SREBF2, BTF3, MTHFD1L, SLC52A2, ELK1, SLC39A7, KDELR1, ITPR3, MTCH1, PTPA

Transcription factor: HMGA1 (high mobility group AT-hook 1)
